# Leukocytosis

Organism: Homo sapiens
Source: DisGeNET, all sources
Class: Disease or Syndrome

Score 0.3 or more (6):
FLT3, IL1B, CSF3R, KRAS, APC, NRAS

Score 0.1 to 0.3 (56):
ITGA4 JAK2 KNG1 NPY5R ABL1 BCR ITGB2 CALR RUNX1 RAC2 TET2 NLRP3 ACAT1 ATP7B CASR CFTR CPA1 CRP CSF3 G6PD GATA2 HBB HMGCL IFNGR1 LIG4
MEFV MPL MVK NPM1 NUMA1 PML PRKAR1A PRSS1 PRSS2 RARA SPINK1 STAT3 STAT5B TNFRSF1A XRCC4 ZBTB16 CASK LPIN2 HYOU1 CTRC SF3B1 BCOR SALL4 NLRC4 NABP1
TBL1XR1 FIP1L1 FERMT3 OTULIN ANTXR2 IRF2BP2

Score below 0.1, mostly text-mined (106):
IL6, CSF2, CD34, CXCL8, LAMC2, KMT2A, TNF, BCHE, CEACAM5, ESR1, ETV6, GPT, LNPEP, MMP9, MPO, NCAM1, CCL2, TP53, CXCR4, ASXL1, ABCA1, ABCA3, ADH1B, ALB, ERGIC1,
ARG1, B2M, BCL2, BRAF, CD19, CDKN2B, CEACAM3, CEACAM7, CCR7, CSF1R, CTAA1, DLD, F3, FANCB, FCER2, FGFR3, FUT4, GAS6, GATA1, GGT1, GRIN2A, GSTP1, HCLS1, HLF, HMOX1,
HP, IGH, IL1A, IL1RN, IL3RA, IL4, IL10, KIT, LAD1, RPSA, LRP1, MLLT1, MVD, NFIL3, TNFRSF11B, PDGFRB, SERPINB6, MAPK3, PSG2, PTPRA, S100A8, ACSM3, SRSF2, SOX11, VEGFA,
LAP, TNFSF11, PTCH2, ABCC3, MYOM2, HACD1, ABCG1, P2RY14, MVP, ABCB6, ABCC4, IKZF1, CAP1, MRPL28, SORBS1, SUB1, KAT7, BRD4, B3GAT1, IGHV3OR16-7, IGHV3-69-1, NXT1, GPSM3, CYGB, GGTLC5P,
GGTLC3, GGT2P, GGTLC4P, LOC102723407, LOC102724971, H3P9

UMLS: C0023518
